# Refractory Thrombocytopenia

Organism: Homo sapiens
Source: Harmonizome dataset DisGeNET Gene-Disease Associations
Set type: disease
Association: gene-disease associations curated from genetic association studies
Measurement: genetic association by data aggregation from genome-wide association and other genetic association studies

Genes (21):
ACE, CCL4, CD34, CTLA4, GBA1, GFAP, H2AX, IDH1, IDH2, MCL1, MGMT, PARP1, PHEX, PRB2, RETN, RTEL1, SATB1, SOD1, SP1, THPO, TPO

Link: https://www.disgenet.org/browser/0/1/0/C2826321
